# rno04320 Dorso ventral axis formation

Organism: Rattus norvegicus
Source: miEAA, miRWalk Pathways mature

microRNAs (2):
rno-miR-290, rno-miR-34a-5p
